Ventricular Fibrillation
Homo sapiens, DisGeNET, curated associations

UMLS: C0042510
Class: Disease or Syndrome

Associated genes (8):
- KCNH2 (potassium voltage-gated channel subfamily H member 2): score 0.44; GENOMICS_ENGLAND; 1 papers
- KCNJ8 (potassium inwardly rectifying channel subfamily J member 8): score 0.42; CTD; 1 papers
- KCNE2 (potassium voltage-gated channel subfamily E regulatory subunit 2): score 0.41; CTD; 1 papers
- SCN10A (sodium voltage-gated channel alpha subunit 10): score 0.40; CTD; 1 papers
- EPO (erythropoietin): score 0.30; CTD; 1 papers
- INS (insulin): score 0.30; CTD; 1 papers
- PLAU (plasminogen activator, urokinase): score 0.30; CTD; 1 papers
- SLC4A3 (solute carrier family 4 member 3): score 0.30; GENOMICS_ENGLAND; 1 papers
